# hemoglobin binding

Organism: Bos taurus
Source: Gene Ontology annotations
Aspect: molecular function
Evidence codes: IEA electronic annotation

Binding to hemoglobin, an oxygen carrying, conjugated protein containing four heme groups and globin.

Genes annotated directly (3):
- A0AAF6YQ55: enables, IEA
- AHSP (alpha hemoglobin stabilizing protein): enables, IEA
- SLC4A1 (solute carrier family 4 member 1): enables, IEA

Further genes annotated to more specific terms (5):
- HBG (hemoglobin, gamma)
- HBE4 (hemoglobin, beta, epsilon 4)
- LOC107131172 (hemoglobin fetal subunit beta-like)
- HBB (hemoglobin, beta)
- HBE2 (globin, beta, epsilon 2)

Identifier: GO:0030492
Synonyms: haemoglobin binding
Parent terms: is a protein binding
Child terms with annotated genes: hemoglobin alpha binding (5)
